# negative regulation of immune effector process (GO:0002698)

Organism: Drosophila melanogaster
Source: FlyEnrichr library GO Biological Process 2018
Set type: genes annotated to a Gene Ontology biological process

Genes (13):
- PGRP-LA (Peptidoglycan recognition protein LA)
- PGRP-LB (Peptidoglycan recognition protein LB)
- PGRP-LC (Peptidoglycan recognition protein LC)
- PGRP-LD (Peptidoglycan recognition protein LD)
- PGRP-LE (Peptidoglycan recognition protein LE)
- PGRP-LF (Peptidoglycan recognition protein LF)
- PGRP-SA (Peptidoglycan recognition protein SA)
- PGRP-SB1 (Peptidoglycan recognition protein SB1)
- PGRP-SB2 (Peptidoglycan recognition protein SB2)
- PGRP-SC1a (Peptidoglycan recognition protein SC1a)
- PGRP-SC1b (Peptidoglycan recognition protein SC1b)
- PGRP-SC2 (Peptidoglycan recognition protein SC2)
- PGRP-SD (Peptidoglycan recognition protein SD)
